GO term: protein-containing complex binding
Species: Arabidopsis thaliana
Database: Gene Ontology annotations
Description: Binding to a macromolecular complex.
Identifier: GO:0044877
Synonyms: protein complex binding
Parent terms: is a binding
Child terms with annotated genes: anaphase-promoting complex binding (10); nucleosome binding (23); G-protein beta/gamma-subunit complex binding (4); mediator complex binding (1); ribonucleoprotein complex binding (79); actin filament binding (75); oligosaccharyltransferase complex binding (1); chloroplast photosystem II binding (2); proteasome binding (19); Arp2/3 complex binding (5); gamma-tubulin complex binding (1); retromer complex binding (1); SCF ubiquitin ligase complex binding (12)
Aspect: molecular function
Evidence codes: IBA biological aspect of ancestor; IDA direct assay; IEA electronic annotation; IPI physical interaction

Genes annotated directly (8):
- AT1G06515 (transmembrane protein, putative (DUF3317)): enables, IPI with LCB1, LCB2 PMID:24214397
- AT1G32220 (NAD(P)-binding Rossmann-fold superfamily protein): enables, IBA
- AT1G61000 (kinetochore protein): enables, IBA
- AT2G20360 (NAD(P)-binding Rossmann-fold superfamily protein): enables, IBA
- BRK1 (BRICK1): enables, IEA
- CP12-2 (CP12 domain-containing protein 2): enables, IPI with GAPA PMID:16258009; IDA PMID:22514274
- PHB3 (prohibitin 3): enables, IPI with EDS16 PMID:29438088
- TOR (target of rapamycin): enables, IEA

Further genes annotated to more specific terms (233):
VAB3, CHR11, VLN5, AT5G63190, AT1G64500, FIE, ZWI, AT4G05470, AT1G22730, AT4G31420, NET2D, FZR2, arpc2b, AT5G48460, CPB, AT1G63210, AT1G56050, AT7SL-1, AT3G05470, ARPC4, HMGA, FIM5, EXO70E2, DIS1, VLN4,
RAD23A, GEX2, AT2G30620, AT3G48880, AT1G67650, CCS52A2, AT4G05500, FBR12, AT3G45990, SEF, AT4G05497, AT2G40360, SPT16, AT3G28630, AT1G58070, AT1G06760, TOC159, WAVE5, AT4G05460, RAD23D, NET1B, CPFTSY, UBP7, GP ALPHA 1, ADF7,
DER2.1, AT1G71500, AT3G11770, FH3, EIF3K, WLIM2b, AT5G08650, AT1G73180, AT4G29735, AT2G34150, RAD23B, PLIM2c, VLN2, EVE1, NET2C, ARPC3, AT1G13940, ARP6, AT4G32820, RAD23C, AT5G61970, AT2G43800, AT4G03630, AT5G64180, AT3G53970,
CPA, AT1G67680, HON4, AT5G14520, AT5G47700, CDC20.3, ATPI4K ALPHA, AT1G59910, WLIM2a, AT2G01330, XLG2, AT5G52480, AT2G32350, eIF6B, SCAR2, AT1G01100, AT3G11450, ADF10, AFH14, emb1441, VLN1, AT5G48350, AT1G67620, AT4G05240, NET1D,
FH6, AT1G60770, AT1G26620, AT4G05260, AT5G15550, XIB, NMD3, VOZ2, EML3, AT1G69360, WLIM1, AT4G11580, FH8, AT2G34250, HIRA, FZR3, MEE14, NET1C, LETM2, AT1G30960, CDC48C, ATARCA, AT5G24510, AT4G05475, PLIM2a,
ECIP1, ADF2, HMG, AT2G47500, FIM1, AT3G22980, AT4G05310, ADF1, AT3G07540, ATK4, WAVE2, AT4G03370, AT5G06110, ADF4, LETM1, CDC20.5, ELF5A-1, ADF3, AT2G32760, OTLD1, DER2.2, DER1, AT3G46610, RRF, AT5G39900,
Fh5, AT1G48530, VAB2, ABCE2, ADF8, XLG3, DIS2, HIS1-3, AT3G18060, AT2G16940, AFH1, AT5G44500, AT3G25493, AT4G05250, RACK1C_AT, ANN5, CDC20.2, AT1G08410, AT5G55220, RACK1B_AT, VLN3, AT4G00810, CDC20.4, AT2G04750, LFR,
AT3G12930, ADF9, UBP6, AT4G05230, NET1A, NEDD1, AT5G58410, CDC20.1, PNM1, ARP2, eIF6A, AT3G48390, AT4G05490, NUC-L2, SGS3, ELF5A-3, AT1G78720, AT3G49725, AT1G30580, PA200, AT3G12915, CHUP1, SCAR4, AT4G02530, AT5G66470,
NET2B, FH4, AT5G55400, AT5G48360, AT2G40290, PIP5K1, GTB1, SAMBA, maMYB, VAB1, LOS1, ABCE1, RBL15, AT1G58215, AT4G03360, AT4G30600, smB, ADF5, XLG1, PLIM2b, ADF11, AT5G46420, AT4G34730, AT5G27945, EIF2 ALPHA,
AT1G71430, AT2G47090, AT3G62240, CHR17, STIPL1, FZF, AT5G06450, ADF6
